Organism: Homo sapiens
Source: Enrichr library Disease Signatures from GEO down 2014
Set type: genes differentially expressed in disease samples or models against controls
Resource: http://www.ncbi.nlm.nih.gov/geo/

Genes (300):
FBXO4, EHD1, COPS6, CPXM2, IDI1, STARD3NL, TESC, DNAJC6, PPP2R2B, LSS, DPY19L1, HMGCS1, L2HGDH, HEY2, ALOXE3, JAM2, NUCB2, SLC16A7, ANXA11, SERPINB9, DNAJB2, RSF1, ERF, PALS1, RGS7,
LIMD2, HS3ST1, AHCY, AP3M1, NET1, CTBS, SYTL2, PAFAH1B1, NOP9, FDFT1, MPPE1, RB1CC1, PMS2, GRB2, THSD7B, SPCS3, HOPX, SDF2L1, PWWP3B, SOX17, ANKRD37, NTAN1, TLK1, ZNF287, CALB1,
SHROOM2, DHRS3, VDAC3, PRDX3, DUSP3, FGF9, CELF4, YWHAG, AMD1, FDPS, GTF2IRD1, ABCC4, CRTAC1, CYP51A1, PPM1J, CTBP1, CFAP36, SGCB, ARHGAP5, HRAS, FBXO33, ATP6V1H, ABHD13, RBSN, TXNDC17,
HMGCR, MELTF, ENO3, SCFD1, RNF168, GLT8D1, SLC25A17, LPL, NKIRAS1, WDR75, H2AC25, IFT80, KLHL7, HIVEP2, SEC22B, SATB1, UIMC1, EDC4, COPS8, TRAM1L1, ANKRD46, CTDNEP1, QSOX2, ACAD11, ATXN10,
TGFBI, TAF13, SEC23B, RCN3, DR1, EPCAM, GABRA1, DYRK3, IRAK2, MCEE, P4HA1, CPNE7, RAB9B, POLDIP3, RAB2A, NTNG1, RRAGD, EZR, MPND, C1QTNF1, PLP1, ESRP1, FADS1, EFHD1, RESP18,
PLAT, PPP1R1B, DSG2, CAND1, YIPF5, MAPT, COQ10B, MPZL2, NUDT11, C1GALT1C1, SHANK3, COL9A3, VKORC1L1, PITPNB, CHST10, RPN2, SCN7A, TRIM41, GNPDA1, UFSP2, FBXO30, STAU2, CXXC5, HIVEP1, PLA2G5,
E2F5, SAMD8, RECQL, IVNS1ABP, PSAT1, SERPINI1, GLRX, IDH2, VPS50, SLC35E1, AMPD3, ABCA4, HACD3, PFKP, PSMD5, NDFIP1, SEC24D, MSL3, ASTN1, TBC1D9, TRAPPC2, LMTK1, WRNIP1, RDH14, SPOCK3,
TOM1L1, E2F6, MRPL3, STAU1, B3GALNT1, EI24, KCNA4, PAIP2, DOLPP1, CTNND2, NUP35, PDS5A, SLCO3A1, STX18, NR4A1, CMAS, GPR158, SLC6A15, SERP1, ANKRA2, COLEC12, ADCK1, TAF6, SCN3B, POLM,
CCNT2, TMEM43, MME, FBXW2, PDP2, TMEM132A, FOXJ3, SELENOK, CMBL, TMED3, NME1, CDC42SE2, RAP1GAP, AP3B1, YRDC, BPNT2, PPME1, OLFM3, UTP6, SQLE, DHCR7, MAP3K12, GOLT1B, PCSK1, LZTFL1,
PLK2, HSPA5, FGL2, ZCCHC12, GCLM, SEPTIN1, PLOD3, SYT17, CRYZL1, SSR4, ARAF, PTPRN2, BSPRY, RGS2, SRP14, JPT2, MARCKSL1, ERP44, GAMT, PDIA3, ADGRV1, SVIP, IPO9, SCG2, PHF21A,
DHCR24, COL11A2, PYCR1, HOOK1, BET1, OLFM1, WSCD1, FBXO3, MID1IP1, CMPK2, FIG4, BRD3, ALDH18A1, PNKP, DUSP14, KCTD6, RBBP7, NMB, KHDRBS3, TIMM23, SLC22A3, CCNC, ERLEC1, USP24, WEE1,
ELF1, SEPTIN6, NDUFB6, CCDC47, TAF9, CDC37L1, ABI1, DYRK2, SNED1, SPECC1L, CLN6, SSR2, DNAJB9, COPB1, CD55, KCTD9, EMD, SSH3, WFIKKN1, H2BC5, JAKMIP2, MGAT2, STRA6, LRSAM1, KDELR1

Set: Dehydration GSE3125
Study: GSE3125
